Organism: Homo sapiens
Source: Harmonizome dataset HMDB Metabolites of Enzymes
Set type: metabolite
Association: protein-metabolite associations by manual literature curation
Measurement: association by literature curation

Genes (34):
LIPE, CEL, CES1, APOA1, MOGAT3, CD36, APOE, APOA5, MOGAT1, PNLIP, CPT2, DGAT2, P4HB, PNLIPRP1, APOB, LIPG, CPT1B, SLC27A1, PNPLA4, MGLL, CETP, LIPA, APOA4, LIPC, LIPF,
MOGAT2, PNPLA3, MTTP, LPL, DGAT1, CPT1A, PNLIPRP2, APOC3, PLB1

Gene set: TG(20:2n6/22:5(4Z,7Z,10Z,13Z,16Z)/18:4(6Z,9Z,12Z,15Z))
Link: http://www.hmdb.ca/metabolites/HMDB53557
